# GARCINONE E

Organism: Homo sapiens
Source: Harmonizome dataset DGIdb Drug Targets 2026
Set type: drug
Association: protein-drug associations by data aggregation and curation
Measurement: association by data aggregation

Genes (10):
XBP1, GNAS, POLH, POLB, SMAD3, POLK, KDM4E, BAZ2B, MAPT, KDM4A

Link: https://dgidb.org/results?searchType=drug&searchTerms=GARCINONE E
